actin filament organization
Danio rerio, Gene Ontology annotations

A process that is carried out at the cellular level which results in the assembly, arrangement of constituent parts, or disassembly of cytoskeletal structures comprising actin filaments. Includes processes that control the spatial distribution of actin filaments, such as organizing filaments into meshworks, bundles, or other structures, as by cross-linking.

Identifier: GO:0007015
Synonyms: actin filament organisation
Parent terms: is a supramolecular fiber organization; part of actin cytoskeleton organization
Child terms with annotated genes: actin polymerization or depolymerization (26); skeletal muscle thin filament assembly (3); actin nucleation (11); actin filament network formation (5); actin crosslink formation (8); actin filament bundle organization (25); cardiac muscle thin filament assembly (1); actomyosin contractile ring assembly actin filament organization (1)
Aspect: biological process
Evidence codes: IBA biological aspect of ancestor; IEA electronic annotation; IGI genetic interaction; IMP mutant phenotype; ISS sequence or structural similarity

Genes annotated directly (9):
- bcl2l16 (BCL2 like 16): acts upstream of or within, IMP PMID:23942336
- dlg1a (discs large MAGUK scaffold protein 1a): involved in, ISS
- dlg1b (discs large MAGUK scaffold protein 1b): involved in, ISS
- eys (EGF-like photoreceptor maintenance factor): acts upstream of or within, IMP PMID:28378834
- mcu (mitochondrial calcium uniporter): acts upstream of or within, IMP PMID:23942336
- setd3 (SET domain containing 3, actin histidine methyltransferase): involved in, ISS
- syne2b (spectrin repeat containing, nuclear envelope 2b): acts upstream of or within, IMP PMID:34222245
- ttc8 (tetratricopeptide repeat domain 8): acts upstream of or within, IGI with ZFIN:ZDB-GENO-070305-2, ZFIN:ZDB-MRPHLNO-080918-2 PMID:20643117; IGI with ZFIN:ZDB-MRPHLNO-080918-2 PMID:20643117
- vangl2 (VANGL planar cell polarity protein 2): acts upstream of or within, IGI with ZFIN:ZDB-GENO-070305-2, ZFIN:ZDB-MRPHLNO-080918-2 PMID:20643117; IMP PMID:20643117

Genes annotated directly: involved in, IEA (12):
- pacsin1b (protein kinase C and casein kinase substrate in neurons 1b)
- evlb (Enah/Vasp-like b)
- tmsb2 (thymosin beta 2)
- fscn2a (fascin actin-bundling protein 2, retinal a)
- fscn1b (fascin actin-bundling protein 1b)
- wasa (WASP actin nucleation promoting factor a)
- spire1b (spire-type actin nucleation factor 1b)
- evla (Enah/Vasp-like a)
- tmsb (thymosin, beta)
- wasla (WASP like actin nucleation promoting factor a)
- si:dkey-197j19.6 (si:dkey-197j19.6)
- brk1 (BRICK1 subunit of SCAR/WAVE actin nucleating complex)

Genes annotated directly: involved in, IBA (58):
rhoj, trpv4, rhoga, ppp1r9alb, rhocb, coro2aa, fhod3b, arhgap25, samd14, cap2, rhoub, ppp1r9ala, ppp1r9a, rhoh, myo5b, lmod2a, myo1d, coro1ca, shroom2a, fhod1, lmod3, myo1ha, cnn2, lmod1a, coro1cb,
tpma, myo6a, lmod2b, rhobtb4, myo1g, rhoaa, rhobtb1, myo1f, fhod3a, marcksl1b, ppp1r9ba, myo5c, cd2ap, hip1, xirp1, shroom1, myo6b, xirp2a, marcksl1a, cnn1b, elmo1, si:ch211-133l11.10, myo1ca, rhobtb2b, elmo3,
coro6, tpm3, shroom4, hip1rb, rhoab, myo5ab, tagln, mnmip1

Further genes annotated to more specific terms (62):
- marchf7 (membrane-associated ring finger (C3HC4) 7)
- gas2l1 (growth arrest specific 2 like 1)
- catip (ciliogenesis associated TTC17 interacting protein)
- washc5 (WASH complex subunit 5)
- myh9b (myosin, heavy chain 9b, non-muscle)
- baiap2l1a (BAR/IMD domain containing adaptor protein 2 like 1a)
- fmn1 (formin 1)
- scinlb (scinderin like b)
- fhdc2 (FH2 domain containing 2)
- actr2b (actin related protein 2b)
- diaph2 (diaphanous related formin 2)
- gas2b (growth arrest specific 2b)
- pls3 (plastin 3 (T isoform))
- baiap2l1b (BAR/IMD domain containing adaptor protein 2 like 1b)
- tcap (titin-cap (telethonin))
- spire2 (spire-type actin nucleation factor 2)
- si:ch211-236d3.4 (si:ch211-236d3.4)
- mical1 (microtubule associated monooxygenase, calponin and LIM domain containing 1)
- smyd1a (SET and MYND domain containing 1a)
- mical2a (microtubule associated monooxygenase, calponin and LIM domain containing 2a)
- fmnl3 (formin like 3)
- limd2 (LIM domain containing 2)
- myh10 (myosin, heavy chain 10, non-muscle)
- pls1 (plastin 1 (I isoform))
- mical3a (microtubule associated monooxygenase, calponin and LIM domain containing 3a)
- rflnb (refilin B)
- mical2b (microtubule associated monooxygenase, calponin and LIM domain containing 2b)
- cisha (cytokine inducible SH2 containing protein a)
- baiap2a (BAR/IMD domain containing adaptor protein 2a)
- lima1b (LIM domain and actin binding 1b)
- si:ch211-218o21.4 (si:ch211-218o21.4)
- twf2b (twinfilin actin-binding protein 2b)
- flii (FLII actin remodeling protein)
- rhoac (ras homolog gene family, member Ac)
- gsna (gelsolin a)
- vill (villin-like)
- fam171a1 (family with sequence similarity 171 member A1)
- msrb2 (methionine sulfoxide reductase B2)
- nrap (nebulin-related anchoring protein)
- zgc:114123 (zgc:114123)
- iqgap2 (IQ motif containing GTPase activating protein 2)
- baiap2l2b (BAR/IMD domain containing adaptor protein 2 like 2b)
- arhgef11 (Rho guanine nucleotide exchange factor 11)
- sdc4 (syndecan 4)
- washc1 (WASH complex subunit 1)
- ttc17 (tetratricopeptide repeat domain 17)
- itgb5 (integrin subunit beta 5)
- aif1l (allograft inflammatory factor 1 like)
- enah (ENAH actin regulator)
- fmn2b (formin 2b)
- mical3b (microtubule associated monooxygenase, calponin and LIM domain containing 3b)
- lcp1 (lymphocyte cytosolic protein 1 (L-plastin))
- actr2a (actin related protein 2a)
- fmn2a (formin 2a)
- shtn1 (shootin 1)
- gas2l2 (growth arrest specific 2 like 2)
- washc3 (WASH complex subunit 3)
- dpysl3 (dihydropyrimidinase like 3)
- vaspb (vasodilator stimulated phosphoprotein b)
- jmy (junction mediating and regulatory protein, p53 cofactor)
- spire1a (spire-type actin nucleation factor 1a)
- scin (scinderin)
